Organism: Homo sapiens
Source: MSigDB 2026.2.Hs, Human Phenotype Ontology

Members (5):
- BCL11A (BCL11 transcription factor A)
- HBB (hemoglobin subunit beta)
- HBG1 (hemoglobin subunit gamma 1)
- HBG2 (hemoglobin subunit gamma 2)
- KLF1 (KLF transcription factor 1)

Gene set: HP_HBS_HEMOGLOBIN
HbS hemoglobin. Presence of an abnormal type of hemoglobin characterized by the substitution of a glutamic acid residue at position 7 following the initial methionine residue by a valine (the mutation causative of sickle cell disease). The mutation promotes the polymerization of the HbS under conditions of low oxygen concentration. HbS can be identified by multiple methodologies including hemoglobin electrophoresis and high-performance liquid chromatography. [https://orcid.org/0000-0002-0736-9199, PMID:34406727, PMID:3953566]
Exact source: HP:0045047
